ribonuclease III activity
Nakaseomyces glabratus CBS 138, Gene Ontology annotations

Catalysis of the endonucleolytic cleavage of RNA with 5'-phosphomonoesters and 3'-OH termini; makes two staggered cuts in both strands of dsRNA, leaving a 3' overhang of 2 nt.

Identifier: GO:0004525
Parent terms: is a RNA endonuclease activity producing 5'-phosphomonoesters, hydrolytic mechanism; is a double-stranded RNA-specific ribonuclease activity
Aspect: molecular function
Evidence codes: IEA electronic annotation

Genes annotated directly (3):
- CAGL0E03520g: enables, IEA
- CAGL0I09636g: enables, IEA
- CAGL0M07513g: enables, IEA
